GO term: negative regulation of exocytosis
Species: Mus musculus
Database: Gene Ontology annotations
Description: Any process that stops, prevents, or reduces the frequency, rate or extent of exocytosis.
Identifier: GO:0045920
Synonyms: down regulation of exocytosis; down-regulation of exocytosis; downregulation of exocytosis
Parent terms: is a regulation of exocytosis; is a negative regulation of secretion by cell
Regulates: negatively regulates exocytosis
Child terms with annotated genes: negative regulation of regulated secretory pathway (28); negative regulation of constitutive secretory pathway (1); negative regulation of exosomal secretion (4)
Aspect: biological process
Evidence codes: IBA biological aspect of ancestor; IEA electronic annotation; IMP mutant phenotype; ISO sequence orthology; ISS sequence or structural similarity; NAS non-traceable author statement

Genes annotated directly (7):
- Il1rapl1 (interleukin 1 receptor accessory protein-like 1): involved in, ISS; IBA; ISO
- C9orf72 (C9orf72, member of C9orf72-SMCR8 complex): involved in, NAS PMID:29950492
- Smcr8 (Smith-Magenis syndrome chromosome region, candidate 8 homolog (human)): involved in, NAS PMID:29950492
- Snca (synuclein, alpha): involved in, ISO
- Anxa1 (annexin A1): involved in, ISS; IEA; ISO
- Wdr41 (WD repeat domain 41): involved in, NAS PMID:29950492
- Tcp11 (t-complex protein 11): involved in, IMP (happens during single fertilization) PMID:9322250; IMP (happens during single fertilization) PMID:9820206

Complexes and other annotated entities (1):
- C9orf72-SMCR8 complex: involved in, NAS PMID:29950492

Further genes annotated to more specific terms (33):
- Foxf1 (forkhead box F1)
- Spi1 (Spi-1 proto-oncogene)
- Braf (B-Raf proto-oncogene, serine/threonine kinase)
- Rab7 (RAB7, member RAS oncogene family)
- Vps4b (vacuolar protein sorting 4B)
- Fmr1 (fragile X messenger ribonucleoprotein 1)
- Stxbp3 (syntaxin binding protein 3)
- Trim9 (tripartite motif-containing 9)
- Ceacam1 (CEA cell adhesion molecule 1)
- Prkn (parkin RBR E3 ubiquitin protein ligase)
- Rap1b (RAS related protein 1b)
- Nckap1l (NCK associated protein 1 like)
- Rabgef1 (RAB guanine nucleotide exchange factor (GEF) 1)
- Ccr2 (C-C motif chemokine receptor 2)
- Atp9a (ATPase, class II, type 9A)
- Abr (active BCR-related gene)
- Cbarp (calcium channel, voltage-dependent, beta subunit associated regulatory protein)
- Cd300a (CD300A molecule)
- Lgals9 (lectin, galactose binding, soluble 9)
- Rest (RE1-silencing transcription factor)
- Cdk5 (cyclin dependent kinase 5)
- Bcr (BCR activator of RhoGEF and GTPase)
- Cd84 (CD84 antigen)
- Septin5 (septin 5)
- Adra2a (adrenergic receptor, alpha 2a)
- Syt4 (synaptotagmin IV)
- Notch1 (notch 1)
- Rap1a (Rap1a member of RAS oncogene family)
- Hmox1 (heme oxygenase 1)
- Rab33b (RAB33B, member RAS oncogene family)
- Il13ra2 (interleukin 13 receptor, alpha 2)
- Pou5f1 (POU domain, class 5, transcription factor 1)
- Gnai2 (G protein subunit alpha i2)
